normal cellular methylamine level
Schizosaccharomyces pombe, PomBase single-locus phenotype annotations

A cell phenotype observed in the vegetative growth phase of the life cycle in which the amount of methylamine measured in a cell is normal (i.e. indistinguishable from wild type).

Identifier: FYPO:0001153
Synonyms: normal cellular methylamine level during vegetative growth
Parent terms: is a normal level of substance in cell during vegetative growth

Genes whose perturbation gives this phenotype (1):
- ste20 (target of rapamycin complex 2 subunit ste20): ste20-3 (unknown, Not assayed or wild type, Enzyme assay data) PMID:10467002; ste20delta (deletion, Enzyme assay data) PMID:10467002
